Organism: Mus musculus
Source: singleCellBase
Tissue: Epithelium

Markers, PMID 33378681 (3):
- Mmp12 (matrix metallopeptidase 12)
- Mmp13 (matrix metallopeptidase 13)
- Spic (Spi-C transcription factor (Spi-1/PU.1 related))

Cell type: Mb, Epithelium
Papers: Aging-Associated Alterations in Mammary Epithelia and Stroma Revealed by Single-Cell RNA Sequencing
